HP_ATOPIC_DERMATITIS
Homo sapiens, MSigDB 2026.2.Hs, Human Phenotype Ontology

Atopic dermatitis. Atopic dermatitis (AD) or atopic eczema is an itchy, inflammatory skin condition with a predilection for the skin flexures. It is characterized by poorly defined erythema with edema, vesicles, and weeping in the acute stage and skin thickening (lichenification) in the chronic stage. [https://orcid.org/0000-0002-0736-9199, PMID:27904186]

Exact source: HP:0001047

Members (54):
- CFTR (CF transmembrane conductance regulator)
- IFIH1 (interferon induced with helicase C domain 1)
- NEK9 (NIMA related kinase 9)
- COPZ1 (coat protein complex I subunit zeta 1)
- FLG (filaggrin)
- KRT74 (keratin 74)
- ZNF341 (zinc finger protein 341)
- FLG2 (filaggrin 2)
- MORC2 (MORC family CW-type zinc finger 2)
- ABCC9 (ATP binding cassette subfamily C member 9)
- MSL2 (MSL complex subunit 2)
- STAT6 (signal transducer and activator of transcription 6)
- NECTIN1 (nectin cell adhesion molecule 1)
- PGM3 (phosphoglucomutase 3)
- DOCK8 (dedicator of cytokinesis 8)
- MAP2K2 (mitogen-activated protein kinase kinase 2)
- PTBP1 (polypyrimidine tract binding protein 1)
- SLC19A1 (solute carrier family 19 member 1)
- CTLA4 (cytotoxic T-lymphocyte associated protein 4)
- IGKC (immunoglobulin kappa constant)
- RNU6ATAC (RNA, U6atac small nuclear)
- KARS1 (lysyl-tRNA synthetase 1)
- IKZF2 (IKAROS family zinc finger 2)
- TRAF3 (TNF receptor associated factor 3)
- MAP2K1 (mitogen-activated protein kinase kinase 1)
- IGHG2 (immunoglobulin heavy constant gamma 2 (G2m marker))
- MBTPS2 (membrane bound transcription factor peptidase, site 2)
- IL6R (interleukin 6 receptor)
- IL6ST (interleukin 6 cytokine family signal transducer)
- DPP9 (dipeptidyl peptidase 9)
- JAK1 (Janus kinase 1)
- IPO8 (importin 8)
- LYN (LYN proto-oncogene, Src family tyrosine kinase)
- OSBPL2 (oxysterol binding protein like 2)
- ITGAV (integrin subunit alpha V)
- SCNN1G (sodium channel epithelial 1 subunit gamma)
- SCNN1A (sodium channel epithelial 1 subunit alpha)
- FOXN1 (forkhead box N1)
- SAT1 (spermidine/spermine N1-acetyltransferase 1)
- PPOX (protoporphyrinogen oxidase)
- RRAS2 (RAS related 2)
- SCNN1B (sodium channel epithelial 1 subunit beta)
- LRP1 (LDL receptor related protein 1)
- CARD11 (caspase recruitment domain family member 11)
- HSPA9 (heat shock protein family A (Hsp70) member 9)
- BRAF (B-Raf proto-oncogene, serine/threonine kinase)
- SRCAP (Snf2 related CREBBP activator protein)
- GNB2 (G protein subunit beta 2)
- SPINK5 (serine peptidase inhibitor Kazal type 5)
- KRAS (KRas proto-oncogene, GTPase)
- KRT1 (keratin 1)
- CDSN (corneodesmosin)
- LRRC32 (leucine rich repeat containing 32)
- HR (HR lysine demethylase and nuclear receptor corepressor)
